LARS1 (Homo sapiens): relations recorded in curated interaction databases

LARS1 interacts with AAR2 (BioGRID) [PMID 28515276]; AARS1 (BioGRID) [PMID 22939629]; ABL1 (BioGRID) [PMID 26344197]; ACE2 (BioGRID) [PMID 36057605]; ACTC1 (BioGRID) [PMID 30890647]; ACTG1 (BioGRID) [PMID 27684187]; ADSL (BioGRID) [PMID 27684187]; AGR2 (BioGRID) [PMID 30575818]; AHCY (BioGRID) [PMID 35831314]; AIMP1 (IntAct/BioGRID/HPRD) [PMID 12729910, 22939629, 26344197, 28514442, 33961781, 35831314]; AIMP2 (BioGRID/HPRD) [PMID 10913161, 12729910, 22939629, 26344197, 27684187, 31792442 and 3 more]; AKTIP (BioGRID) [PMID 27512140]; ANKRD55 (BioGRID) [PMID 31620119]; AP1M1 (BioGRID) [PMID 35831314]; AP2B1 (BioGRID) [PMID 27684187]; APEX1 (BioGRID) [PMID 28986522]; ARAF (BioGRID) [PMID 29777862]; ARHGAP1 (BioGRID) [PMID 26344197]; ASNS (BioGRID) [PMID 26344197]; ATAD3A (BioGRID) [PMID 27684187]; ATF1 (BioGRID) [PMID 22863883]; ATG101 (IntAct/BioGRID) [PMID 20562859]; ATG13 (BioGRID) [PMID 35271311]; ATG16L1 (BioGRID) [PMID 30196744]; ATP5F1C (BioGRID) [PMID 27684187].
LARS1 interacts with ATP5ME (IntAct/BioGRID) [PMID 30021884]; ATP6V1A (BioGRID) [PMID 27684187]; ATXN3 (BioGRID) [PMID 30455355]; BAP1 (BioGRID) [PMID 35446349]; BET1 (IntAct/BioGRID) [PMID 29568061]; BIRC3 (BioGRID) [PMID 30948266]; BMI1 (IntAct) [PMID 34316702]; BRCA1 (BioGRID) [PMID 26831064]; CAD (BioGRID) [PMID 27684187]; CALCOCO2 (BioGRID) [PMID 27684187]; CAP1 (BioGRID) [PMID 35831314]; CAPN1 (BioGRID) [PMID 35831314]; CAPRIN1 (BioGRID) [PMID 35271311]; CAPZB (BioGRID) [PMID 35271311]; CARS1 (BioGRID) [PMID 26344197]; CCDC8 (BioGRID) [PMID 24711643]; CCNF (BioGRID) [PMID 36114006]; CCT6A (BioGRID) [PMID 27684187]; CCT8 (BioGRID) [PMID 27684187, 35831314]; CDC34 (BioGRID) [PMID 29564676]; CDC42 (BioGRID) [PMID 22863883, 31478661]; CDK2 (BioGRID) [PMID 21319273]; CFTR (IntAct) [PMID 31324722, 36012204]; CIAO1 (IntAct/BioGRID) [PMID 24981860]; CIAPIN1 (BioGRID) [PMID 26344197].
LARS1 interacts with CLEC4E (BioGRID) [PMID 34709727]; CLTC (BioGRID) [PMID 35831314]; CNOT1 (BioGRID) [PMID 35831314]; CTNNB1 (BioGRID) [PMID 27684187]; CUL2 (BioGRID) [PMID 35831314]; CUL3 (IntAct/BioGRID) [PMID 21145461, 26949739, 35563538, 35831314]; CUL5 (BioGRID) [PMID 35831314]; DARS1 (IntAct/BioGRID/HPRD) [PMID 10913161, 12729910, 22939629, 26344197, 27684187, 28514442 and 2 more]; DDA1 (IntAct/BioGRID) [PMID 20562859]; DDX6 (BioGRID) [PMID 35831314]; DHFR2 (BioGRID) [PMID 34079125]; DHX15 (BioGRID) [PMID 35831314]; DISC1 (IntAct) [PMID 31413325]; DLAT (BioGRID) [PMID 31536960]; DLD (IntAct/BioGRID) [PMID 29128334]; DNM1L (IntAct/BioGRID) [PMID 29128334]; DPYSL2 (BioGRID) [PMID 35831314]; DSCAM (IntAct) [PMID 35914814]; DSP (BioGRID) [PMID 35831314]; DUSP4 (IntAct/BioGRID) [PMID 31980649]; DUX4 (IntAct/BioGRID) [PMID 26816005]; DYNLL1 (BioGRID) [PMID 35831314]; EEF1A1 (BioGRID) [PMID 27684187]; EEF1E1 (IntAct/BioGRID/HPRD) [PMID 12729910, 26344197, 27684187, 28514442, 33961781, 35831314]; EEF1G (BIND/BioGRID/HPRD) [PMID 11829477].
LARS1 interacts with EEF2 (BioGRID) [PMID 35831314]; EFTUD2 (BioGRID) [PMID 28515276]; EIF4B (BioGRID) [PMID 35831314]; ELOB (BioGRID) [PMID 22863883]; EMC1 (BioGRID) [PMID 27342126]; EMC9 (BioGRID) [PMID 35271311]; EPRS1 (IntAct/BioGRID/HPRD) [PMID 10913161, 12729910, 22863883, 22939629, 26344197, 27684187 and 4 more]; ERG (IntAct) [PMID 35914814]; ERO1A (BioGRID) [PMID 35831314]; ERP44 (BioGRID) [PMID 22863883]; ESR1 (IntAct/BioGRID) [PMID 20348541, 25604459]; ESR2 (IntAct) [PMID 25604459]; ETF1 (BioGRID) [PMID 26344197]; ETV4 (IntAct/BioGRID) [PMID 35140242]; FAF2 (IntAct/BioGRID) [PMID 22119785]; FASN (BioGRID) [PMID 35831314]; FBXW7 (BioGRID) [PMID 29346117]; FGFR3 (IntAct/BioGRID) [PMID 35384245]; FLII (BioGRID) [PMID 27684187]; FLNB (BioGRID) [PMID 35831314]; FLNC (BioGRID) [PMID 35831314]; FLT3 (IntAct/BioGRID) [PMID 35384245]; FLT4 (IntAct/BioGRID) [PMID 35384245]; FN1 (BioGRID) [PMID 19738201]; FOXB1 (IntAct/BioGRID) [PMID 25609649].
LARS1 interacts with FOXH1 (IntAct/BioGRID) [PMID 25609649]; FOXM1 (IntAct/BioGRID) [PMID 25609649]; FOXQ1 (IntAct/BioGRID) [PMID 25609649]; FUS (BioGRID) [PMID 22863883]; G6PD (BioGRID) [PMID 35831314]; GARS1 (BioGRID) [PMID 27684187, 35831314]; GDA (BioGRID) [PMID 26344197]; GLE1 (BioGRID) [PMID 32460013]; GNAI2 (BioGRID) [PMID 27684187]; GNAI3 (BioGRID) [PMID 27684187]; GSTM3 (BioGRID) [PMID 35831314]; GTPBP1 (BioGRID) [PMID 29395067]; H2AC4 (BioGRID) [PMID 27248496]; H2AC8 (BioGRID) [PMID 27248496]; H4C1 (BioGRID) [PMID 27248496]; H4C11 (BioGRID) [PMID 27248496]; H4C12 (BioGRID) [PMID 27248496]; H4C13 (BioGRID) [PMID 27248496]; H4C14 (BioGRID) [PMID 27248496]; H4C15 (BioGRID) [PMID 27248496]; H4C16 (BioGRID) [PMID 27248496]; H4C2 (BioGRID) [PMID 27248496]; H4C3 (BioGRID) [PMID 27248496]; H4C4 (BioGRID) [PMID 27248496]; H4C5 (BioGRID) [PMID 27248496].
LARS1 interacts with H4C6 (BioGRID) [PMID 27248496]; H4C8 (BioGRID) [PMID 27248496]; H4C9 (BioGRID) [PMID 27248496]; HDAC2 (BioGRID) [PMID 30737378]; HDAC5 (BioGRID) [PMID 21081666]; HEXIM1 (BioGRID) [PMID 29845934]; HNRNPH1 (BioGRID) [PMID 35831314]; HSD17B4 (BioGRID) [PMID 31536960]; HSP90AA1 (HPRD) [PMID 10913161]; HSP90AB1 (BioGRID) [PMID 27684187]; HSPA1A (BioGRID) [PMID 35831314]; HSPA1B (BioGRID) [PMID 35831314]; HSPA6 (BioGRID) [PMID 35831314]; HSPA7 (BioGRID) [PMID 35831314]; HSPA8 (BioGRID) [PMID 27684187, 35831314]; HSPA9 (BioGRID) [PMID 35831314]; HSPD1 (BioGRID) [PMID 27684187, 35831314]; IARS1 (IntAct/BioGRID/HPRD) [PMID 12729910, 22863883, 22939629, 26344197, 27684187, 28514442 and 3 more]; IKBKE (BioGRID) [PMID 17353931]; IKBKG (IntAct) [PMID 14743216]; ISG15 (BioGRID) [PMID 33024031]; ITFG1 (BioGRID) [PMID 25437307]; ITGA4 (BioGRID) [PMID 22623428]; JUN (IntAct) [PMID 25609649]; KARS1 (IntAct/BioGRID/HPRD) [PMID 12729910, 22939629, 26344197, 28514442, 33961781, 35831314].
LARS1 interacts with KCTD9 (BioGRID) [PMID 36055981]; KIF14 (BioGRID) [PMID 31586073]; KIF23 (BioGRID) [PMID 35831314]; LARP7 (BioGRID) [PMID 26725010]; LENG1 (BioGRID) [PMID 26472760]; LMBR1L (BioGRID) [PMID 31073040]; LNX1 (BioGRID) [PMID 29121065]; LRPPRC (BioGRID) [PMID 31536960]; MAD2L2 (BioGRID) [PMID 30154076]; MAP1LC3B (BioGRID) [PMID 33545068]; MAP4 (BioGRID) [PMID 35831314]; MAP7D3 (BioGRID) [PMID 35831314]; MARS1 (IntAct/BioGRID/HPRD) [PMID 10913161, 12729910, 22939629, 26344197, 27684187, 28514442 and 2 more]; MAT2A (BioGRID) [PMID 35831314]; MCFD2 (BioGRID) [PMID 26344197]; MCMBP (BioGRID) [PMID 26344197]; METTL14 (BioGRID) [PMID 36597993]; MIR1-1 (BioGRID) [PMID 28431233]; MIR1-2 (BioGRID) [PMID 28431233]; MIR106A (BioGRID) [PMID 28431233]; MIR106B (BioGRID) [PMID 28431233]; MIR107 (BioGRID) [PMID 28431233]; MIR10B (BioGRID) [PMID 28431233]; MIR128-1 (BioGRID) [PMID 28431233]; MIR128-2 (BioGRID) [PMID 28431233].
LARS1 interacts with MIR138-2 (BioGRID) [PMID 28431233]; MIR15A (BioGRID) [PMID 28431233]; MIR15B (BioGRID) [PMID 28431233]; MIR17 (BioGRID) [PMID 28431233]; MIR18A (BioGRID) [PMID 28431233]; MIR18B (BioGRID) [PMID 28431233]; MIR199A1 (BioGRID) [PMID 28431233]; MIR19B1 (BioGRID) [PMID 28431233]; MIR19B2 (BioGRID) [PMID 28431233]; MIR200A (BioGRID) [PMID 28431233]; MIR205 (BioGRID) [PMID 28431233]; MIR206 (BioGRID) [PMID 28431233]; MIR20B (BioGRID) [PMID 28431233]; MIR21 (BioGRID) [PMID 28431233]; MIR214 (BioGRID) [PMID 28431233]; MIR221 (BioGRID) [PMID 28431233]; MIR25 (BioGRID) [PMID 28431233]; MIR29A (BioGRID) [PMID 28431233]; MIR29C (BioGRID) [PMID 28431233]; MIR31 (BioGRID) [PMID 28431233]; MIR34A (BioGRID) [PMID 28431233]; MIR34B (BioGRID) [PMID 28431233]; MIR34C (BioGRID) [PMID 28431233]; MIR363 (BioGRID) [PMID 28431233]; MIR451A (BioGRID) [PMID 28431233].
LARS1 interacts with MIR7-2 (BioGRID) [PMID 28431233]; MIR9-1 (BioGRID) [PMID 28431233]; MIR9-3 (BioGRID) [PMID 28431233]; MIR92A1 (BioGRID) [PMID 28431233]; MIR92A2 (BioGRID) [PMID 28431233]; MIR93 (BioGRID) [PMID 28431233]; MIR98 (BioGRID) [PMID 28431233]; MIRLET7A1 (BioGRID) [PMID 28431233]; MIRLET7A2 (BioGRID) [PMID 28431233]; MIRLET7A3 (BioGRID) [PMID 28431233]; MIRLET7C (BioGRID) [PMID 28431233]; MIRLET7D (BioGRID) [PMID 28431233]; MIRLET7E (BioGRID) [PMID 28431233]; MIRLET7F1 (BioGRID) [PMID 28431233]; MIRLET7F2 (BioGRID) [PMID 28431233]; MIRLET7G (BioGRID) [PMID 28431233]; MIRLET7I (BioGRID) [PMID 28431233]; MKRN1 (BioGRID) [PMID 32460013]; MKRN2 (BioGRID) [PMID 32460013]; MMGT1 (BioGRID) [PMID 27342126]; MOB3C (BioGRID) [PMID 37536630]; MTOR (IntAct/BioGRID) [PMID 22424946]; MYC (BioGRID) [PMID 29467282]; MYL12B (BioGRID) [PMID 27684187]; MYO6 (BioGRID) [PMID 27684187].
LARS1 interacts with NAA40 (BioGRID) [PMID 33916271]; NARS1 (BioGRID) [PMID 22939629]; NCAPH (BioGRID) [PMID 35271311]; NDN (IntAct/BioGRID) [PMID 32529326]; NDRG3 (BioGRID) [PMID 35831314]; NEURL4 (IntAct) [PMID 29426014]; NIPSNAP2 (IntAct/BioGRID) [PMID 20562859]; NMD3 (BioGRID) [PMID 26344197]; NR2C2 (BioGRID) [PMID 30463901]; NT5DC3 (BioGRID) [PMID 35831314]; NTRK1 (BioGRID) [PMID 25921289]; NUDC (BioGRID) [PMID 35831314]; OFD1 (IntAct/BioGRID) [PMID 27173435]; OPTN (BioGRID) [PMID 33545068]; OXSM (BioGRID) [PMID 27684187]; PABPC1 (BioGRID) [PMID 35831314]; PABPC4 (BioGRID) [PMID 35831314]; PARS2 (BioGRID) [PMID 31536960]; PDHX (BioGRID) [PMID 31536960]; PDZD8 (BioGRID) [PMID 35271311]; PHB1 (BioGRID) [PMID 27025967]; PIH1D1 (BioGRID) [PMID 28515276]; PINK1 (BioGRID) [PMID 31300519]; PKN2 (IntAct/BioGRID) [PMID 26496610]; PLEKHA4 (BioGRID) [PMID 31091453].
LARS1 interacts with PLEKHF2 (BioGRID) [PMID 35831314]; PLOD1 (BioGRID) [PMID 35831314]; PPP2R5D (BioGRID) [PMID 26344197]; PRDX2 (BioGRID) [PMID 27684187]; PRDX3 (BioGRID) [PMID 35831314]; PRKAR1A (BioGRID) [PMID 35831314]; PRKN (BioGRID) [PMID 35256949, 35509820]; PRMT1 (BioGRID) [PMID 34728620]; PRPF8 (BioGRID) [PMID 28515276]; PRRC2C (BioGRID) [PMID 35831314]; PSMD6 (BioGRID) [PMID 35831314]; PSPC1 (BioGRID) [PMID 35271311]; PTBP3 (IntAct) [PMID 22575643]; QARS1 (IntAct/BioGRID/HPRD) [PMID 10913161, 12729910, 22939629, 26344197, 28514442, 33961781 and 1 more]; RAB1A (BioGRID) [PMID 35831314]; RAB4A (BioGRID) [PMID 37232246]; RACK1 (BioGRID) [PMID 27684187]; RAD18 (BioGRID) [PMID 27377895]; RAF1 (IntAct) [PMID 37045861]; RAN (BioGRID) [PMID 35831314]; RARS1 (IntAct/BioGRID/HPRD) [PMID 10913161, 12729910, 16055448, 22939629, 26344197, 27684187 and 4 more]; RB1CC1 (BioGRID) [PMID 34226595]; RBMX (HPRD) [PMID 10913161]; RECQL4 (BioGRID) [PMID 29229926]; RELA (IntAct) [PMID 14743216].
LARS1 interacts with RIOK1 (BioGRID) [PMID 21081503]; RMC1 (IntAct/BioGRID) [PMID 33144569]; RNF113A (BioGRID) [PMID 35819319]; RNF144A (BioGRID) [PMID 29212245]; RNF7 (BioGRID) [PMID 35831314]; RPL12 (BioGRID) [PMID 27684187]; RPL7 (BioGRID) [PMID 27684187]; RPLP0 (BioGRID) [PMID 27684187]; RPS10 (IntAct/BioGRID) [PMID 30021884]; RPS13 (BioGRID) [PMID 22863883]; RPS15A (BioGRID) [PMID 27684187]; RPS16 (BioGRID) [PMID 35271311]; RPS27 (BioGRID) [PMID 27684187]; RPS28 (BioGRID) [PMID 27684187]; RPS3 (BioGRID) [PMID 27684187]; RPS6 (BioGRID) [PMID 27684187]; RPTOR (IntAct/BioGRID) [PMID 22424946]; RRAGD (IntAct/BioGRID) [PMID 22424946]; RTF2 (BioGRID) [PMID 26344197]; RUVBL2 (BioGRID) [PMID 27684187]; SDCBP (IntAct/BioGRID) [PMID 26186194, 28514442, 33961781]; SDCCAG8 (IntAct/BioGRID) [PMID 28514442, 33961781]; SEPTIN9 (BioGRID) [PMID 35831314]; SERPINA5 (IntAct) [PMID 24388360]; SERPINB8 (BioGRID) [PMID 22939629].
LARS1 interacts with SKA3 (BioGRID) [PMID 33106477]; SKIC3 (BioGRID) [PMID 26344197]; SLC25A13 (BioGRID) [PMID 31536960]; SNCA (BioGRID) [PMID 36634849]; SOD1 (IntAct/BioGRID) [PMID 29128334]; SOX2 (BioGRID) [PMID 34732716]; SOX5 (IntAct/BioGRID) [PMID 35140242]; SPDL1 (BioGRID) [PMID 30258100]; SPECC1 (BioGRID) [PMID 27684187]; SPTBN1 (BioGRID) [PMID 27684187]; SRP14 (BioGRID) [PMID 22863883]; SRP9 (BioGRID) [PMID 22863883]; SSH3 (BioGRID) [PMID 35831314]; STAT3 (IntAct/BioGRID) [PMID 35140242]; STAU1 (BioGRID) [PMID 23125841, 30948266]; STIP1 (BioGRID) [PMID 33239621]; STX4 (BioGRID) [PMID 34079125]; SUMO2 (BioGRID) [PMID 32786267]; TAL1 (IntAct/BioGRID) [PMID 35140242]; TANK (IntAct) [PMID 14743216]; TARS3 (IntAct/BioGRID) [PMID 28514442, 33961781]; TIPARP (BioGRID) [PMID 35439318]; TIPRL (BioGRID) [PMID 26344197]; TMOD3 (BioGRID) [PMID 27684187]; TMPO (BioGRID) [PMID 26344197].
LARS1 interacts with TMPRSS11B (BioGRID) [PMID 34709727]; TMPRSS2 (BioGRID) [PMID 34709727]; TOP3B (BioGRID) [PMID 34709727]; TP53 (BioGRID) [PMID 32807901]; TPM1 (BioGRID) [PMID 27684187]; TPM3 (BioGRID) [PMID 27684187]; TRAF2 (BioGRID) [PMID 35831314]; TRIM28 (BioGRID) [PMID 29955894]; TRIM33 (BioGRID) [PMID 36261009]; TRIM50 (BioGRID) [PMID 28431233]; TRIM67 (BioGRID) [PMID 36215168]; TRMT1 (BioGRID) [PMID 26344197]; TUBB (BioGRID) [PMID 27684187]; TUBB3 (BioGRID) [PMID 27684187]; UBA1 (BioGRID) [PMID 22939629, 26344197]; UBE2A (BioGRID) [PMID 28031328]; UBE3A (IntAct) [PMID 29426014]; UBR4 (BioGRID) [PMID 22863883]; UNC93B1 (IntAct/BioGRID) [PMID 30833792]; USP11 (BioGRID) [PMID 33567341]; USP14 (BioGRID) [PMID 30425250]; VARS1 (BioGRID) [PMID 22939629, 27684187]; VAT1 (BioGRID) [PMID 35831314]; VCAM1 (IntAct/BioGRID) [PMID 19738201, 22623428]; VDAC1 (IntAct/BioGRID) [PMID 29128334].
LARS1 interacts with VIM (IntAct/BioGRID) [PMID 30021884]; VIRMA (BioGRID) [PMID 29507755]; VPS4B (BioGRID) [PMID 27684187]; WDR76 (BioGRID) [PMID 27248496]; WWP2 (BioGRID) [PMID 31048545]; YWHAZ (IntAct) [PMID 15161933]; ZC3H18 (BioGRID) [PMID 29298432]; ZDHHC5 (IntAct) [PMID 31402609]; ZNF598 (BioGRID) [PMID 28685749]; ZRANB1 (BioGRID) [PMID 35944360].
LARS1 is in a complex with AIMP1 (IntAct/CORUM) [PMID 14681455, 16169847, 19131329, 32644155]; AIMP2 (IntAct/CORUM) [PMID 14681455, 16169847, 19131329, 32644155]; DARS1 (IntAct/CORUM) [PMID 14681455, 16169847, 19131329, 32644155]; EEF1E1 (IntAct/CORUM) [PMID 14681455, 16169847, 19131329, 32644155]; EPRS1 (IntAct/CORUM) [PMID 14681455, 16169847, 19131329, 32644155]; IARS1 (IntAct/CORUM) [PMID 14681455, 16169847, 19131329, 32644155]; KARS1 (IntAct/CORUM) [PMID 14681455, 16169847, 19131329, 32644155]; MARS1 (IntAct/CORUM) [PMID 14681455, 16169847, 19131329, 32644155]; QARS1 (IntAct/CORUM) [PMID 14681455, 16169847, 19131329, 32644155]; RARS1 (IntAct/CORUM) [PMID 14681455, 16169847, 19131329, 32644155].